negative regulation of membrane protein ectodomain proteolysis
Sus scrofa, Gene Ontology annotations

Any process that stops, prevents, or reduces the frequency, rate or extent of membrane protein ectodomain proteolysis.

Identifier: GO:0051045
Synonyms: down regulation of membrane protein ectodomain proteolysis; down-regulation of membrane protein ectodomain proteolysis; downregulation of membrane protein ectodomain proteolysis
Parent terms: is a negative regulation of protein catabolic process; is a negative regulation of proteolysis; is a regulation of membrane protein ectodomain proteolysis
Regulates: negatively regulates membrane protein ectodomain proteolysis
Aspect: biological process
Evidence codes: IBA biological aspect of ancestor; IEA electronic annotation

Genes annotated directly (6):
- TIMP4 (TIMP metallopeptidase inhibitor 4): involved in, IBA
- TIMP3 (TIMP metallopeptidase inhibitor 3): involved in, IBA; IEA
- LOC110261265 (metalloproteinase inhibitor 1-like): involved in, IBA
- TIMP1 (TIMP metallopeptidase inhibitor 1): involved in, IBA; IEA
- PTPN3 (protein tyrosine phosphatase non-receptor type 3): involved in, IEA
- IL10 (interleukin 10): involved in, IEA
